GO term: deoxyhypusine synthase activity
Species: Macaca mulatta
Database: Gene Ontology annotations
Description: Catalysis of the reaction: [eIF5A-precursor]-lysine + spermidine = [eIF5A-precursor]-deoxyhypusine + propane-1,3-diamine. Four sub-reactions have been identified,in which the intermediates remain tightly associated with the enzyme: spermidine + NAD+ = dehydrospermidine + NADH; dehydrospermidine + [enzyme]-lysine = N-(4-aminobutylidene)-[enzyme]-lysine + propane-1,3-diamine; N-(4-aminobutylidene)-[enzyme]-lysine + [eIF5A-precursor]-lysine = N-(4-aminobutylidene)-[eIF5A-precursor]-lysine + [enzyme]-lysine; N-(4-aminobutylidene)-[eIF5A-precursor]-lysine + NADH + H+ = [eIF5A-precursor]-deoxyhypusine + NAD+.
Identifier: GO:0034038
Parent terms: is a transferase activity, transferring alkyl or aryl (other than methyl) groups
Aspect: molecular function
Evidence codes: IBA biological aspect of ancestor; IEA electronic annotation

Genes annotated directly (1):
- DHPS (deoxyhypusine synthase): enables, IBA; IEA
